# lead ion transport

Organism: Escherichia coli K-12
Source: Gene Ontology annotations
Aspect: biological process
Evidence codes: IMP mutant phenotype

The directed movement of lead (Pb) ions into, out of or within a cell, or between cells, by means of some agent such as a transporter or pore.

Genes annotated directly (1):
- zntA (Zn(2(+))/Cd(2(+))/Pb(2(+)) exporting P-type ATPase): acts upstream of or within, IMP PMID:9830000

Identifier: GO:0015692
Parent terms: is a metal ion transport
